protein tetramerization
Gallus gallus, Gene Ontology annotations

The formation of a protein tetramer, a macromolecular structure consisting of four noncovalently associated identical or nonidentical subunits.

Identifier: GO:0051262
Synonyms: protein tetramer assembly; protein tetramer biosynthesis; protein tetramer biosynthetic process; protein tetramer formation
Parent terms: is a protein complex oligomerization
Child terms with annotated genes: protein homotetramerization (39); protein heterotetramerization (8)
Aspect: biological process
Evidence codes: IDA direct assay; IEA electronic annotation

Genes annotated directly (1):
- TTR (transthyretin): involved in, IDA PMID:805200

Genes annotated directly: involved in, IEA (15):
- A0A8V0YTN5
- A0A8V0YTP2
- CPSF7 (cleavage and polyadenylation specific factor 7)
- KCNC1 (potassium voltage-gated channel subfamily C member 1)
- LOC121108177 (fukutin related protein)
- NUDT21 (nudix hydrolase 21)
- PKD2L1 (polycystin 2 like 1, transient receptor potential cation channel)
- SNUPN (snurportin 1)
- STK3 (serine/threonine kinase 3)
- STK4 (serine/threonine kinase 4)
- TP53 (tumor protein p53)
- TP63 (tumor protein p63)
- TP73 (tumor protein p73)
- TRPM1 (transient receptor potential cation channel subfamily M member 1)
- TRPM3 (transient receptor potential cation channel subfamily M member 3)

Further genes annotated to more specific terms (43):
- ME1 (malic enzyme 1)
- AQP10 (aquaporin 10)
- OSBPL2 (oxysterol binding protein like 2)
- ALDH1A3 (aldehyde dehydrogenase 1 family member A3)
- A0A8V0XGA7
- TRPM2 (transient receptor potential cation channel subfamily M member 2)
- B2M (beta-2-microglobulin)
- USP16 (ubiquitin specific peptidase 16)
- PKD1 (polycystin 1, transient receptor potential channel interacting)
- AQP5 (aquaporin 5)
- EVL (Enah/Vasp-like)
- KCNT1 (potassium sodium-activated channel subfamily T member 1)
- HCN1 (hyperpolarization activated cyclic nucleotide gated potassium channel 1)
- GNMT (glycine N-methyltransferase)
- SHMT1 (serine hydroxymethyltransferase 1)
- ITPR1 (inositol 1,4,5-trisphosphate receptor type 1)
- APIP (APAF1 interacting protein)
- TK1 (thymidine kinase 1)
- KCNJ2 (Potassium inwardly rectifying channel subfamily J member 2)
- THG1L (tRNA-histidine guanylyltransferase 1 like)
- SAMHD1 (SAM and HD domain containing deoxynucleoside triphosphate triphosphohydrolase 1)
- ACACB (acetyl-CoA carboxylase beta)
- ALDH9A1 (aldehyde dehydrogenase 9 family member A1)
- AQP2 (aquaporin 2)
- CPSF6 (cleavage and polyadenylation specific factor 6)
- RRM2 (ribonucleotide reductase regulatory subunit M2)
- RRM1 (ribonucleotide reductase catalytic subunit M1)
- MCOLN1 (mucolipin 1)
- UPB1 (beta-ureidopropionase 1)
- MAT1A (methionine adenosyltransferase 1A)
- ITPR3 (inositol 1,4,5-trisphosphate receptor type 3)
- FARSA (phenylalanyl-tRNA synthetase alpha subunit)
- KCNJ12 (Potassium inwardly rectifying channel subfamily J member 12)
- APPL2 (adaptor protein, phosphotyrosine interacting with PH domain and leucine zipper 2)
- DNM1 (dynamin 1)
- CRTC1 (CREB regulated transcription coactivator 1)
- AQP4 (aquaporin 4)
- CTH (cystathionine gamma-lyase)
- TRPA1 (transient receptor potential cation channel subfamily A member 1)
- GLS2 (glutaminase 2)
- SYCP1 (synaptonemal complex protein 1)
- SOD2 (superoxide dismutase 2, mitochondrial)
- ALDH1A2 (aldehyde dehydrogenase 1 family member A2)
